# palmitoyltransferase complex

Organism: Homo sapiens
Source: Harmonizome dataset COMPARTMENTS Text-mining Protein Localization Evidence Scores
Set type: cellular component
Association: protein-cellular component associations from automated text-mining of biomedical literature
Measurement: association by text-mining

A protein complex with palmitoyltransferase activity. (Gene Ontology, GO_0002178)

Genes (23):
- STAC3 (SH3 and cysteine rich domain 3)
- POPDC1 (popeye domain cAMP effector 1)
- ENAM (enamelin)
- DAG1 (dystroglycan 1)
- SPTLC2 (serine palmitoyltransferase long chain base subunit 2)
- UTRN (utrophin)
- NCR3 (natural cytotoxicity triggering receptor 3)
- CYP2D6 (cytochrome P450 family 2 subfamily D member 6 (gene/pseudogene))
- ASRGL1 (asparaginase and isoaspartyl peptidase 1)
- FGD1 (FYVE, RhoGEF and PH domain containing 1)
- APBB1 (amyloid beta precursor protein binding family B member 1)
- MUSK (muscle associated receptor tyrosine kinase)
- RASA1 (RAS p21 protein activator 1)
- CASP8 (caspase 8)
- PDPN (podoplanin)
- RALA (RAS like proto-oncogene A)
- NEB (nebulin)
- DMD (dystrophin)
- FADD (Fas associated via death domain)
- LRP2 (LDL receptor related protein 2)
- EZR (ezrin)
- LTF (lactotransferrin)
- FASLG (Fas ligand)
